Gene set: PMC6328940 EV1
Species: Homo sapiens
Database: Enrichr library PFOCR Pathways 2023
Study: PMC6328940
Set type: genes read from a pathway figure of a published paper
Resource: https://pfocr.wikipathways.org/

Genes (10):
COQ10A, COQ2, COQ3, COQ4, COQ5, COQ6, COQ7, COQ8B, COQ9, TYR
